regulation of aerobic respiration
Candidozyma auris, Gene Ontology annotations

Any process that modulates the frequency, rate or extent of aerobic respiration.

Identifier: GO:1903715
Parent terms: is a regulation of cellular respiration
Regulates: regulates aerobic respiration
Aspect: biological process
Evidence codes: IEA electronic annotation

Genes annotated directly (1):
- B9J08_004369: acts upstream of or within, IEA
